Gene set: TG(22:2(13Z,16Z)/18:3(6Z,9Z,12Z)/22:6(4Z,7Z,10Z,13Z,16Z,19Z))
Species: Homo sapiens
Database: Harmonizome dataset HMDB Metabolites of Enzymes
Link: http://www.hmdb.ca/metabolites/HMDB54509
Set type: metabolite
Association: protein-metabolite associations by manual literature curation
Measurement: association by literature curation

Genes (34):
- CES1 (carboxylesterase 1)
- LIPF (lipase F, gastric type)
- LIPE (lipase E, hormone sensitive type)
- DGAT1 (diacylglycerol O-acyltransferase 1)
- PLB1 (phospholipase B1)
- PNPLA4 (patatin like domain 4, phospholipase and triacylglycerol lipase)
- APOB (apolipoprotein B)
- PNLIPRP2 (pancreatic lipase related protein 2 (gene/pseudogene))
- PNLIPRP1 (pancreatic lipase related protein 1)
- PNLIP (pancreatic lipase)
- MOGAT1 (monoacylglycerol O-acyltransferase 1)
- LIPG (lipase G, endothelial type)
- CD36 (CD36 molecule (CD36 blood group))
- MOGAT3 (monoacylglycerol O-acyltransferase 3)
- CETP (cholesteryl ester transfer protein)
- CPT1A (carnitine palmitoyltransferase 1A)
- CPT2 (carnitine palmitoyltransferase 2)
- LPL (lipoprotein lipase)
- APOA5 (apolipoprotein A5)
- MOGAT2 (monoacylglycerol O-acyltransferase 2)
- APOA1 (apolipoprotein A1)
- DGAT2 (diacylglycerol O-acyltransferase 2)
- MTTP (microsomal triglyceride transfer protein)
- SLC27A1 (solute carrier family 27 member 1)
- APOA4 (apolipoprotein A4)
- CPT1B (carnitine palmitoyltransferase 1B)
- MGLL (monoglyceride lipase)
- CEL (carboxyl ester lipase)
- APOE (apolipoprotein E)
- LIPA (lipase A, lysosomal acid type)
- APOC3 (apolipoprotein C3)
- P4HB (prolyl 4-hydroxylase subunit beta)
- LIPC (lipase C, hepatic type)
- PNPLA3 (patatin like domain 3, 1-acylglycerol-3-phosphate O-acyltransferase)
